Organism: Mus musculus
Source: Rat Genome Database disease ontology annotations
Evidence codes: IAGP association of genotype and phenotype; ISO sequence orthology

Genes annotated directly (1):
- Dst (dystonin): IAGP from MouseDO; ISO from OMIM; ISO from ClinVar PMID:16199547

Disease: hereditary sensory and autonomic neuropathy type 6
A hereditary sensory and autonomic neuropathy characterized by neonatal hypotonia, respiratory and feeding difficulties, impaired psychomotor development, and autonomic abnormalities that has material basis in homozygous or compound heterozygous in the DST gene on chromosome 6p12.
Identifier: DOID:0070151
Synonyms: hereditary sensory and autonomic neuropathy, type VI; HSAN6; HSAN VI
Parent terms: is a hereditary sensory and autonomic neuropathy; is a autosomal recessive disease
